Organism: Caenorhabditis elegans
Source: Gene Ontology annotations
Aspect: molecular function
Evidence codes: IBA biological aspect of ancestor; IEA electronic annotation

Genes annotated directly (2):
- pars-1: enables, IEA; IBA
- pars-2: enables, IEA; IBA

GO term: proline-tRNA ligase activity
Catalysis of the reaction: ATP + L-proline + tRNA(Pro) = AMP + diphosphate + L-prolyl-tRNA(Pro).
Identifier: GO:0004827
Synonyms: prolyl-tRNA synthetase activity
Parent terms: is a aminoacyl-tRNA ligase activity
